Organism: Homo sapiens
Source: DGIdb

Targets (17):
- KAT2A (lysine acetyltransferase 2A): DTC
- CYSLTR1 (cysteinyl leukotriene receptor 1): inhibitor; ChEMBL, GuideToPharmacology, PharmGKB, TEND, TTD, TdgClinicalTrial
- POLB (DNA polymerase beta): DTC
- CYSLTR2 (cysteinyl leukotriene receptor 2): inhibitor; GuideToPharmacology
- CYP2C19 (cytochrome P450 family 2 subfamily C member 19): DTC
- CYP1A2 (cytochrome P450 family 1 subfamily A member 2): DTC
- MAPK1 (mitogen-activated protein kinase 1): DTC
- EPHX2 (epoxide hydrolase 2): inhibitor; GuideToPharmacology
- USP1 (ubiquitin specific peptidase 1): DTC
- CYP2D6 (cytochrome P450 family 2 subfamily D member 6 (gene/pseudogene)): DTC
- AR (androgen receptor): DTC
- GMNN (geminin DNA replication inhibitor): DTC
- VDR (vitamin D receptor): DTC
- BAZ2B (bromodomain adjacent to zinc finger domain 2B): DTC
- CYP2C9 (cytochrome P450 family 2 subfamily C member 9): DTC, PharmGKB
- NFE2L2 (NFE2 like bZIP transcription factor 2): DTC
- PPARG (peroxisome proliferator activated receptor gamma): agonist; GuideToPharmacology

Compound: ZAFIRLUKAST
